PTPRD
Homo sapiens, Harmonizome dataset MSigDB Cancer Gene Co-expression Modules

protein tyrosine phosphatase, receptor type, D. The protein encoded by this gene is a member of the protein tyrosine phosphatase (PTP) family. PTPs are known to be signaling molecules that regulate a variety of cellular processes including cell growth, differentiation, mitotic cycle, and oncogenic transformation. This PTP contains an extracellular region, a single transmembrane segment and two tandem intracytoplasmic catalytic domains, and thus represents a receptor-type PTP. The extracellular region of this protein is composed of three Ig-like and eight fibronectin type III-like domains. Studies of the similar genes in chicken and fly suggest the role of this PTP is in promoting neurite growth, and regulating neurons axon guidance. Multiple alternatively spliced transcript variants of this gene have been reported. A related pseudogene has been identified on chromosome 5. [provided by RefSeq, Jan 2010] (NCBI Entrez Gene Database, 5789)

Link: http://www.broadinstitute.org/gsea/msigdb/cards/GCM_PTPRD
Set type: co-expressed gene
Association: gene-gene associations by co-expression of genes across collections of microarray samples
Measurement: gene expression by microarray or RNA-seq

Genes (58):
ABHD6, ABI2, ACER3, ACTRT1, ANKRD17, ANKS1B, ARPP19, BACE1, BLTP1, BTRC, CCDC88A, CIPC, CLASP2, DNAJB14, DOCK9, FADS1, FAM219A, FBXW11, FRYL, GPRC5B, GZF1, HERC2, KIF1B, LANCL1, MAP1B,
MAP4K4, MARF1, MEGF9, MOAP1, NAA30, NDRG3, NIPA1, NLK, PEG3, PHYHIPL, PKP4, PLEKHA1, POMT2, PREPL, PTK2, PTPRD, RABEP1, RALGAPA1, RASSF3, SCARB2, SIK3, SLAIN1, SPIRE1, TAFA5, TRIM8,
TTL, TTYH2, UBE2H, ULK2, ZEB2, ZFP14, ZNF536, ZNF565
